Set: Hippo/YAP1 Signaling Deregulation in Cancer
Species: Homo sapiens
Database: Enrichr library Elsevier Pathway Collection
Set type: genes taking part in a curated pathway
Resource: http://www.transgene.ru/disease-pathways/

Genes (42):
- AKT1 (AKT serine/threonine kinase 1)
- APC (APC regulator of Wnt signaling pathway)
- ARHGEF25 (Rho guanine nucleotide exchange factor 25)
- AXIN1 (axin 1)
- CBL (Cbl proto-oncogene)
- DCAF1 (DDB1 and CUL4 associated factor 1)
- DVL1 (dishevelled segment polarity protein 1)
- DVL2 (dishevelled segment polarity protein 2)
- DVL3 (dishevelled segment polarity protein 3)
- GNA11 (G protein subunit alpha 11)
- GNAQ (G protein subunit alpha q)
- ILK (integrin linked kinase)
- LATS1 (large tumor suppressor kinase 1)
- LATS2 (large tumor suppressor kinase 2)
- LRP5 (LDL receptor related protein 5)
- LRP6 (LDL receptor related protein 6)
- MIR372 (microRNA 372)
- MIR373 (microRNA 373)
- MOB1A (MOB kinase activator 1A)
- NF2 (NF2, moesin-ezrin-radixin like (MERLIN) tumor suppressor)
- PPP1R12A (protein phosphatase 1 regulatory subunit 12A)
- RASSF1 (Ras association domain family member 1)
- RASSF2 (Ras association domain family member 2)
- RASSF3 (Ras association domain family member 3)
- RASSF4 (Ras association domain family member 4)
- RHOA (ras homolog family member A)
- RUNX2 (RUNX family transcription factor 2)
- SAV1 (salvador family WW domain containing protein 1)
- SCRIB (scribble planar cell polarity protein)
- SMAD1 (SMAD family member 1)
- SMAD7 (SMAD family member 7)
- SPN (sialophorin)
- STK3 (serine/threonine kinase 3)
- STK4 (serine/threonine kinase 4)
- TAOK1 (TAO kinase 1)
- TEAD1 (TEA domain transcription factor 1)
- TEAD2 (TEA domain transcription factor 2)
- TEAD4 (TEA domain transcription factor 4)
- TP73 (tumor protein p73)
- TRIO (trio Rho guanine nucleotide exchange factor)
- WWTR1 (WW domain containing transcription regulator 1)
- YAP1 (Yes1 associated transcriptional regulator)
